# BMP receptor signaling

Organism: Rattus norvegicus
Source: NCI-Nature Pathway Interaction Database, Enrichment Map gene sets
Note: members projected from human orthologs

Genes (36):
Ahsg, Bambi, Bmp2, Bmp4, Bmp6, Bmp7, Bmpr1a, Bmpr2, Chrd, Chrdl1, Ctdsp1, Ctdspl, Fst, Grem1, Gsk3b, Hjv, Map3k7, Mapk1, Nog, Nup214, Ppm1a, Ppp1ca, Ppp1r15a, Rgma, Smad1,
Smad4, Smad5, Smad6, Smad7, Smad9, Smurf1, Smurf2, Sostdc1, Tab2, Xiap, Zfyve16
